GO term: kinetochore adaptor activity
Species: Caenorhabditis elegans
Database: Gene Ontology annotations
Description: The binding activity of a protein that brings the kinetochore and another molecule into contact, permitting those molecules to function in a coordinated way.
Identifier: GO:0140483
Parent terms: is a protein-macromolecule adaptor activity
Aspect: molecular function
Evidence codes: IBA biological aspect of ancestor

Genes annotated directly (1):
- czw-1 (Centromere/kinetochore protein zw10 homolog): enables, IBA
